Organism: Homo sapiens
Source: ChEA3 tissue library, liver
Content: genes co-expressed with the factor in samples of this tissue

Co-expressed genes (300):
DBF4B, NOM1, CHAF1A, WDR4, POLR1A, FANCA, CAD, DDX11, DROSHA, TCOF1, DDX54, PUS1, PFAS, DHX37, UHRF1, POLE, SETD1A, DAZAP1, HAUS8, CDT1, CHAF1B, FOXK1, LAS1L, EP400, RNFT2,
INCENP, CNTROB, FOXL2NB, ZNF282, TCHP, NAT10, DNMT1, PHF14, CEP131, PAXIP1, ZC3H4, MCM2, FANCD2, ZNF789, PSMC3IP, PHB1P6, NLE1, TNRC18, CENPO, TONSL, SNRNP200, SMARCA4, ISL2, ARF1P2, XRCC2,
CARD9, HCFC1, SNAPC4, GTF2F1, SYMPK, NCOR2, SFSWAP, HDAC4, KIF18B, EHMT1, PRPF19, ZNF142, EXOSC2, FBL, FOXM1, MYBL2, RBM19, IFT172, E2F1, PRRC2B, QSOX2, HUWE1, DNAAF5, RPTOR, GNL3L,
TTLL4, CBX2, PITX1, PPM1G, LMNB1, OR7E128P, CTD-2015B23.2, EZH2, MYO19, CCDC138, PTBP1, ANAPC1, PCNT, ANKRD13B, NUP214, GPRC5D, TRMT1, RABL6, CHD7, MCM3, FBXL16, ZNF589, BRD9, MYBBP1A, KDM2B,
BRD4, CTD-2138O14.1, MED12, NVL, COL6A4P1, NUP188, GON4L, ARHGAP39, GBX2, PRR3, ALYREF, SSRP1, RBM28, DHX30, SMIM45, TICRR, TRIM28, U2AF2, KHSRP, TRAF2, RPL12, SETD1B, NCAPD2, PES1, TROAP,
GTSE1, PGAM5, RPL32P3, ZNF414, ANKRD11, PPAN, RTEL1, ALMS1, DDX46, TOP3A, EIF3B, TRAPPC12, LARP1, RPL8, GDPD5, PODXL2, CIZ1, RECQL4, SRCAP, ATRIP, POLR2A, CLSPN, ZNF746, TKT, CYB5R5,
ZMYND19, ARGFXP2, RANBP3, CCDC77, CIT, CREBBP, ABCB9, POU2F1, AMBRA1, MYO10, CEP72, PKN3, MCM7, SF3B3, FAF1, POLR1B, GTF2IRD1, HASPIN, SMC1A, CDC6, SLC30A3, PASK, AVPR2, ZNF890P, CABIN1,
EHMT2, LMNB2, SOX12, PPP1R26, KRI1, RRP1, SNX18P1Y, TIMELESS, XRCC3, NONO, NUP210, RBM14, TRABD2A, RAD51D, PRRC2A, ILF3, EFTUD2, DIDO1, NACC1, R3HDM1, DCDC2B, YBX1, GEMIN5, HOXC13, CFAP157,
GCN1, IGFL1P1, NOP2, CDC25A, LRFN4, POLD1, BAZ1B, LONP1, MAP2K7, SLC7A5, NRIP2, PRPF8, OLR1, IGF1R, KIAA1549, FUBP1, UBE2M, MED24, RAD51C, PIAS4, MTA2, MNX1, SART3, KMT2D, RRP1B,
KLHDC4, SPATA33, PROSER3, PRDM15, MCM5, SMARCC1, HNRNPUL1, POTEC, PELP1, RP11-47I22.4, GTF3C5, TRIP13, ZNF695, NDOR1, LHX4, SMARCC2, NUCLEOLIN, CYCSP6, CENPP, PLK1, MSX1, GATAD2A, GRIN2D, HOXC9, RAVER1,
TRAIP, PACRGL, FNBP1P1, STAG2, ITPR1, DDX31, DTL, NOC2L, INTS1, ANP32B, NKX2-5, TSEN2, HDGF, PRR12, HCN2, ORC1, DPF1, OVOL3, POLA2, SAMD1, CELSR2, TACC3, RPL35, DHX33, CTB-50L17.10,
SRRM1P3, DDX23, XRCC1, RP11-102M11.1, EXO1, MTA1, RIMS4, NCKAP5L, ZNF503, KCNJ14, DLX6, CNOT9, VPS53, DMRTA2, RELN, DDX51, ZBTB12, FIZ1, INO80B, MLLT1, SMYD5, TAF15, HNRNPL, MTCO1P1, SUGP1

Transcription factor: TFAP4 (transcription factor AP-4)
